GO term: negative regulation of the force of heart contraction
Species: Mus musculus
Database: Gene Ontology annotations
Description: Any process that decreases the force of heart muscle contraction.
Identifier: GO:0098736
Parent terms: is a regulation of the force of heart contraction
Aspect: biological process
Evidence codes: IEA electronic annotation; ISO sequence orthology

Genes annotated directly (1):
- Atp2b4 (ATPase, Ca++ transporting, plasma membrane 4): involved in, IEA; ISO
